Organism: Homo sapiens
Source: Harmonizome dataset GO Biological Process Annotations 2023
Set type: biological process
Association: gene-biological process associations from curated gene annotations
Measurement: association by literature curation

Genes (10):
- MANBA (mannosidase beta)
- GBA3 (glucosylceramidase beta 3 (gene/pseudogene))
- NEU1 (neuraminidase 1)
- NEU2 (neuraminidase 2)
- MAN2C1 (mannosidase alpha class 2C member 1)
- PGD (phosphogluconate dehydrogenase)
- IDNK (IDNK gluconokinase)
- CTBS (chitobiase)
- NEU3 (neuraminidase 3)
- NEU4 (neuraminidase 4)

Set: oligosaccharide catabolic process
The chemical reactions and pathways resulting in the breakdown of oligosaccharides, molecules with between two and (about) 20 monosaccharide residues connected by glycosidic linkages. (Gene Ontology, GO_0009313)
Link: http://amigo.geneontology.org/amigo/term/GO_0009313
